GOBP_SKELETAL_MUSCLE_SATELLITE_CELL_PROLIFERATION
Homo sapiens, MSigDB 2026.2.Hs, GO biological process

skeletal muscle satellite cell proliferation

Exact source: GO:0014841

Members (13):
- CFLAR (CASP8 and FADD like apoptosis regulator)
- FGF2 (fibroblast growth factor 2)
- EPHB1 (EPH receptor B1)
- JAK2 (Janus kinase 2)
- STAT3 (signal transducer and activator of transcription 3)
- SIX5 (SIX homeobox 5)
- MEGF10 (multiple EGF like domains 10)
- PPARD (peroxisome proliferator activated receptor delta)
- ANGPT1 (angiopoietin 1)
- MYOG (myogenin)
- AKIRIN1 (akirin 1)
- SIX1 (SIX homeobox 1)
- MSTN (myostatin)
